Organism: Sus scrofa
Source: Gene Ontology annotations
Aspect: molecular function
Evidence codes: IBA biological aspect of ancestor; IEA electronic annotation

Genes annotated directly (3):
- GABBR1 (gamma-aminobutyric acid type B receptor subunit 1): contributes to, IEA | enables, IEA
- GABBR2 (gamma-aminobutyric acid type B receptor subunit 2): contributes to, IEA | enables, IEA; IBA
- GPR156: enables, IEA; IBA

GO term: G protein-coupled GABA receptor activity
Combining with the amino acid gamma-aminobutyric acid (GABA, 4-aminobutyrate) and transmitting the signal across the membrane by activating an associated G-protein; promotes the exchange of GDP for GTP on the alpha subunit of a heterotrimeric G-protein complex.
Identifier: GO:0004965
Synonyms: G-protein coupled GABA receptor activity
Parent terms: is a G protein-coupled receptor activity; is a GABA receptor activity
